Adult Systemic Anaplastic Large Cell Lymphoma
Homo sapiens, DisGeNET, all sources

UMLS: C1332216
Class: Neoplastic Process

Score below 0.1, mostly text-mined (12):
TNFRSF8 ALK CD274 CDKN1B IGH MYC SOAT1 TP53 CIB1 GNLY CHP1 RHOV
